abnormal podocyte foot process morphology
Mus musculus (genes given as human orthologs), Harmonizome dataset MPO Gene-Phenotype Associations

any structural anomaly of the footlike extension of podocytes that interdigitate with one another to form the walls of the glomerular capillaries (Mammalian Phenotype Ontology, MP_0008059)

Link: http://www.informatics.jax.org/searches/Phat.cgi?id=MP:0008059
Set type: phenotype
Association: gene-phenotype associations from phenotyping studies of knockout mice
Measurement: association by various assays depending on phenotype

Genes (37):
ACTN4, ADIPOQ, AMPD2, BCL2, CD151, COL18A1, COL4A3, COL4A5, CRIM1, FAS, FAT1, FBLN1, FOXC2, GDNF, GNE, GRM1, GSTK1, HPRT1, ITGA1, ITGA3, LAMB2, LMX1B, MAFB, MPV17, MYH9,
MYO1E, NPHS1, NPHS2, PDSS2, PEX13, PIK3C2A, PODXL, PTPRO, RRM2B, TAL1, TCF21, WT1
